Organism: Sus scrofa
Source: Gene Ontology annotations
Aspect: biological process
Evidence codes: IBA biological aspect of ancestor; IEA electronic annotation

Genes annotated directly (4):
- KIF21A (kinesin family member 21A): involved in, IEA
- MAP1A: involved in, IBA
- MAP1B: involved in, IBA
- MAP1S: involved in, IBA

Further genes annotated to more specific terms (19):
ATXN7, CIB1, KATNB1, MAP4, ARHGEF2, TAOK1, SPAST, HDGFL3, CLASP2, STMN2, CKAP2, MAPT, BMERB1, GAS2L1, APC, MAP2, TPX2, APC2, CLASP1

GO term: regulation of microtubule depolymerization
Any process that modulates the frequency, rate or extent of microtubule depolymerization.
Identifier: GO:0031114
Synonyms: regulation of microtubule disassembly
Parent terms: is a regulation of microtubule polymerization or depolymerization; is a regulation of protein depolymerization; is a regulation of supramolecular fiber organization
Regulates: regulates microtubule depolymerization
Child terms with annotated genes: negative regulation of microtubule depolymerization (17); positive regulation of microtubule depolymerization (3)
